Structure: psoas minor
Species: Mus musculus
Database: Alliance of Genome Resources curated wild-type expression
Identifier: EMAPA:18170
Parent terms: is a psoas muscle; part of axial musculature
Aspect: anatomical structure

Genes expressed here (2):
- Chrng (cholinergic receptor, nicotinic, gamma polypeptide): (TS23, RNA in situ) PMID:21267068
- Pygm (muscle glycogen phosphorylase): (TS23, RNA in situ) PMID:21267068
